Compound: CP-339818
Species: Homo sapiens
Database: DGIdb

Targets (4):
- CYP2C19 (cytochrome P450 family 2 subfamily C member 19): DTC
- CYP2C9 (cytochrome P450 family 2 subfamily C member 9): DTC
- CYP2D6 (cytochrome P450 family 2 subfamily D member 6 (gene/pseudogene)): DTC
- TSHR (thyroid stimulating hormone receptor): DTC
